# neural cord

Organism: Homo sapiens
Source: Harmonizome dataset TISSUES Text-mining Tissue Protein Expression Evidence Scores
Set type: tissue
Association: protein-tissue associations from automated text-mining of biomedical literature
Measurement: association by text-mining

It gives rise to the secondary neural tube by cavitation in human embryos. (BRENDA Tissue and Enzyme Source Ontology, BTO_0004024)

Genes (15):
SLC25A14 GAMT GATM CA6 RHCE NR0B1 RHD UCP3 PAX6 UCP2 UCP1 SHH CALM3 CALM2 CALM1
